Cell type: Effector CD4+ T cell, Bronchial vessel
Species: Homo sapiens
Database: CellMarker 2.0
Cell Ontology: CL:0001044
Papers: A molecular cell atlas of the human lung from single-cell RNA sequencing. Nature 2020 (PMID 33208946)
Tissue: Bronchial vessel
Condition: normal

Marker genes (4):
- CD3E (CD3 epsilon subunit of T-cell receptor complex): experiment (PMID 33208946)
- CD8A (CD8 subunit alpha): reported as CD8; experiment (PMID 33208946)
- COTL1 (coactosin like F-actin binding protein 1): experiment (PMID 33208946)
- LDHB (lactate dehydrogenase B): experiment (PMID 33208946)
